# ZNF326 (zinc finger protein 326)

Organism: Homo sapiens
Source: ChEA3 tissue library, brain
Content: genes co-expressed with the factor in samples of this tissue

Co-expressed genes (300):
TRA2A, ACSM2A, RGPD5, ZNF286A, CTD-2192J16.17, RDH16, LDHAL6CP, PTBP2, SREK1, IGKV2D-38, GS1-383H3.6, HSPA8P13, GLYATL1, CFAP69, THUMPD1, RP1-76C18.1, EYS, TCF23, TMEM236, CHORDC1, SRSF3, RP11-136I13.2, EFCAB3, CTD-2014N11.2, SLFN12L,
ANKRD10, PKD1L2, GSTO2, IL31, ARHGAP15, CTC-250P20.1, SRSF10, PATE4, HCAR1, AKAP13, ARRDC3, HTN1, SINHCAF, NXNL2, FAM227A, HSD17B2, KIR3DX1, LCOR, CPN2, ALPK1, SRSF6, TOGARAM2, CEP152, ANKLE1, SPATA6L,
ZC3H11D, MDM4, DYNAP, MTPAP, KLRD1, PAN3, TTC39C, RP11-749H20.3, TMEM212, SH2D3A, REST, TNFRSF9, TECRL, RP11-153M7.3, CLK1, CSPG4P12, WTAP, PARP15, HTN3, ZNF738, ADGRF1, TOB1, USP3, RBM28, ARID2,
GADL1, CTCFL, FGFR1OP2P1, EIF4EP1, MTF2, MYLK3, TOR1AIP2, RP11-307A17.2, CYSLTR1, ASB3, ZNF121, TGFBR1, CABP4, EPPIN, NANOG, MIER1, C4orf36, OCLN, NOP58, RP5-1000K24.2, CYB5R5, AC006483.5, AP002962.1, RP11-490K7.4, TRAPPC3L,
ZC3H12D, CNOT9, SPN, HNRNPR, SLC22A25, REXO1L1P, SAG, GALR1, CRLF3, TMEM209, PCDHA4, CA5A, IKZF3, TMEM33, H3-3B, ZNF891, OLA1P3, EXOSC8, DENND2C, RP4-635E18.9, FAM151B, TEX9, RP11-386I23.1, MMS22L, AC008072.1,
ARID4A, POTEH, CYP3A5, BCLAF1, AKR1B15, TSPAN6, NIBAN3, FAM228B, PDE6A, PCDHA9, RP11-44F14.1, ZNF562, ZNF101, HSP90AB1, ZNF43, POLR2J3, HELLS, AMD1P4, ZSCAN30, CLN5, CTD-2206N4.4, RAD52, LRRC74B, SCIN, LCLAT1,
SEC14L6, BBIP1, NPFFR1, CCDC66, ZNF397, APELA, MAPK1IP1L, ZNF969P, ZNF233, DAAM1, KLRK1, KCNK6, SAR1A, CNKSR3, SHISAL2A, CTD-2554C21.2, MEIOC, G6PC1, TCERG1, C3orf49, LINC02898, PNISR, HTRA4, IGDCC4, ZFHX4,
PRRG4, DCLRE1C, IL12RB1, ITK, DELEC1, ZNF471, ZNF665, C1orf56, TPH2, CRX, TCAF2, ASB4, TMEM154, NHSL1, RP11-203I2.2, DNMT3A, RP11-536C10.3, ZDHHC15, ASTN2, PHIP, GGT6, GTSF1, FSIP2, MZB1, CHD7,
INTU, NUP160, MCOLN2, NASP, NPAP1, PGBD4, KYNU, RPAP2, TIA1, KCNE4, EFHC1, FRK, BAZ2B, CKS2, POTEC, THRAP3, PTGIR, CA5B, CHP2, GLIPR1L2, TRIM73, TRIM38, RP11-74M13.4, MORC4, RASEF,
TEX35, FBXO48, PLIN5, COLEC11, FAM221A, C4BPB, LRRC57, ZNF518B, FCAR, CCDC30, ZNF433, CSNK1A1, XRRA1, SPATA17, ARL17B, RANBP17, IYD, CEP43, AL365202.1, ZNF430, ABCA9, SACK1F, CYP4F8, F2RL3, INO80C,
ANKRD36C, CLLU1, ADIPOR1P2, SET, TIGD1, AEBP2, HELB, ZNF26, CASP2, SMC3, IARS2P1, ATP6V0D2, SKIDA1, TAF8, ANP32E, GBP4, ZBTB8B, DDX52, ANKRD20A19P, TUT4, TSPY8, FCRL2, CCDC14, CTD-2530H12.5, AC008565.1,
TNRC6B, DNAJB7, NOPCHAP1, MRPL42, ZNF518A, TRIM72, RP11-484L7.2, XKR5, RP11-286N22.8, UGT2A1, CATSPERB, CHD1, ZBTB8A, ZNF570, NLRP12, SFT2D2, CYP1A2, EIF2S3, RP11-455G16.1, PUS7L, ORC4, ADH4, RNF125, PABPC1P11, MIPOL1
